CDKN1A
Homo sapiens, miEAA, miRTarBase mature

microRNAs (328):
hsa-let-7a-5p, hsa-let-7b-5p, hsa-let-7c-5p, hsa-let-7d-5p, hsa-let-7e-5p, hsa-let-7f-5p, hsa-let-7g-5p, hsa-let-7i-5p, hsa-miR-101-3p, hsa-miR-106a-5p, hsa-miR-106b-5p, hsa-miR-10b-5p, hsa-miR-1197, hsa-miR-1207-5p, hsa-miR-1229-3p, hsa-miR-1233-5p, hsa-miR-1237-5p, hsa-miR-124-3p, hsa-miR-1248, hsa-miR-125a-5p, hsa-miR-1260b, hsa-miR-1273h-5p, hsa-miR-1288-3p, hsa-miR-1293, hsa-miR-1304-5p,
hsa-miR-132-3p, hsa-miR-133a-3p, hsa-miR-1343-5p, hsa-miR-145-5p, hsa-miR-146a-5p, hsa-miR-146b-5p, hsa-miR-147a, hsa-miR-148a-3p, hsa-miR-148b-3p, hsa-miR-149-3p, hsa-miR-152-3p, hsa-miR-1537-5p, hsa-miR-15a-5p, hsa-miR-15b-5p, hsa-miR-16-5p, hsa-miR-17-5p, hsa-miR-181a-5p, hsa-miR-182-5p, hsa-miR-1825, hsa-miR-18a-3p, hsa-miR-1908-5p, hsa-miR-1909-3p, hsa-miR-1910-3p, hsa-miR-1911-3p, hsa-miR-195-5p,
hsa-miR-196a-5p, hsa-miR-1972, hsa-miR-198, hsa-miR-202-3p, hsa-miR-203a-5p, hsa-miR-208a-3p, hsa-miR-208b-3p, hsa-miR-20a-5p, hsa-miR-20b-5p, hsa-miR-2115-5p, hsa-miR-212-3p, hsa-miR-22-3p, hsa-miR-2277-3p, hsa-miR-2355-5p, hsa-miR-28-5p, hsa-miR-298, hsa-miR-299-5p, hsa-miR-302a-3p, hsa-miR-30b-3p, hsa-miR-3139, hsa-miR-3150a-3p, hsa-miR-3150b-3p, hsa-miR-3160-3p, hsa-miR-3169, hsa-miR-3170,
hsa-miR-3175, hsa-miR-3180, hsa-miR-3180-3p, hsa-miR-3196, hsa-miR-3202, hsa-miR-323a-5p, hsa-miR-328-5p, hsa-miR-335-5p, hsa-miR-345-5p, hsa-miR-3616-3p, hsa-miR-3617-5p, hsa-miR-363-3p, hsa-miR-3659, hsa-miR-365a-3p, hsa-miR-365b-3p, hsa-miR-3663-3p, hsa-miR-3665, hsa-miR-3668, hsa-miR-3672, hsa-miR-3689a-3p, hsa-miR-3689b-3p, hsa-miR-3689c, hsa-miR-3689d, hsa-miR-370-3p, hsa-miR-3714,
hsa-miR-371b-5p, hsa-miR-372-3p, hsa-miR-373-5p, hsa-miR-3910, hsa-miR-3927-3p, hsa-miR-3929, hsa-miR-3937, hsa-miR-423-3p, hsa-miR-4254, hsa-miR-4257, hsa-miR-4260, hsa-miR-4265, hsa-miR-4267, hsa-miR-4268, hsa-miR-4281, hsa-miR-4289, hsa-miR-4290, hsa-miR-4291, hsa-miR-4295, hsa-miR-4296, hsa-miR-4310, hsa-miR-4322, hsa-miR-4329, hsa-miR-4418, hsa-miR-4434,
hsa-miR-4436a, hsa-miR-4436b-3p, hsa-miR-4455, hsa-miR-4458, hsa-miR-4478, hsa-miR-4483, hsa-miR-4487, hsa-miR-4488, hsa-miR-449b-3p, hsa-miR-4500, hsa-miR-4504, hsa-miR-4505, hsa-miR-450a-2-3p, hsa-miR-4516, hsa-miR-4527, hsa-miR-4531, hsa-miR-4533, hsa-miR-4537, hsa-miR-455-3p, hsa-miR-4632-5p, hsa-miR-4633-3p, hsa-miR-4643, hsa-miR-4645-5p, hsa-miR-4648, hsa-miR-4650-3p,
hsa-miR-4654, hsa-miR-4658, hsa-miR-4659a-3p, hsa-miR-4659b-3p, hsa-miR-4668-5p, hsa-miR-4673, hsa-miR-4681, hsa-miR-4682, hsa-miR-4689, hsa-miR-4690-3p, hsa-miR-4697-5p, hsa-miR-4700-3p, hsa-miR-4717-3p, hsa-miR-4718, hsa-miR-4719, hsa-miR-4721, hsa-miR-4724-5p, hsa-miR-4728-5p, hsa-miR-4731-5p, hsa-miR-4732-5p, hsa-miR-4747-5p, hsa-miR-4763-3p, hsa-miR-4769-5p, hsa-miR-4773, hsa-miR-4778-3p,
hsa-miR-4784, hsa-miR-485-5p, hsa-miR-486-3p, hsa-miR-493-5p, hsa-miR-4999-5p, hsa-miR-499a-5p, hsa-miR-5000-3p, hsa-miR-5008-5p, hsa-miR-503-5p, hsa-miR-505-5p, hsa-miR-506-3p, hsa-miR-506-5p, hsa-miR-5088-3p, hsa-miR-509-3-5p, hsa-miR-509-5p, hsa-miR-512-5p, hsa-miR-515-3p, hsa-miR-5196-5p, hsa-miR-519a-3p, hsa-miR-519b-3p, hsa-miR-519c-3p, hsa-miR-519d-3p, hsa-miR-519e-3p, hsa-miR-520a-3p, hsa-miR-520b-3p,
hsa-miR-520h, hsa-miR-542-3p, hsa-miR-544b, hsa-miR-548e-3p, hsa-miR-548m, hsa-miR-5571-5p, hsa-miR-5572, hsa-miR-558, hsa-miR-5584-5p, hsa-miR-567, hsa-miR-5681a, hsa-miR-5685, hsa-miR-570-3p, hsa-miR-5703, hsa-miR-572, hsa-miR-574-5p, hsa-miR-576-5p, hsa-miR-578, hsa-miR-5787, hsa-miR-581, hsa-miR-582-5p, hsa-miR-583, hsa-miR-589-3p, hsa-miR-6074, hsa-miR-6089,
hsa-miR-6124, hsa-miR-615-5p, hsa-miR-616-5p, hsa-miR-619-3p, hsa-miR-637, hsa-miR-639, hsa-miR-641, hsa-miR-642a-3p, hsa-miR-642b-3p, hsa-miR-645, hsa-miR-6500-5p, hsa-miR-6501-3p, hsa-miR-6503-5p, hsa-miR-6508-3p, hsa-miR-6511a-5p, hsa-miR-654-3p, hsa-miR-657, hsa-miR-663a, hsa-miR-665, hsa-miR-6721-5p, hsa-miR-6722-3p, hsa-miR-6732-5p, hsa-miR-6735-5p, hsa-miR-6737-5p, hsa-miR-6740-5p,
hsa-miR-6749-5p, hsa-miR-6752-3p, hsa-miR-6752-5p, hsa-miR-6753-3p, hsa-miR-6753-5p, hsa-miR-6759-5p, hsa-miR-6761-5p, hsa-miR-6763-5p, hsa-miR-6765-3p, hsa-miR-6765-5p, hsa-miR-6778-5p, hsa-miR-6779-5p, hsa-miR-6780a-5p, hsa-miR-6785-5p, hsa-miR-6787-5p, hsa-miR-6790-5p, hsa-miR-6795-5p, hsa-miR-6796-5p, hsa-miR-6798-5p, hsa-miR-6799-5p, hsa-miR-6801-5p, hsa-miR-6802-5p, hsa-miR-6803-3p, hsa-miR-6804-3p, hsa-miR-6805-5p,
hsa-miR-6812-5p, hsa-miR-6815-5p, hsa-miR-6816-5p, hsa-miR-6818-5p, hsa-miR-6819-5p, hsa-miR-6825-5p, hsa-miR-6827-5p, hsa-miR-6828-3p, hsa-miR-6831-5p, hsa-miR-6832-5p, hsa-miR-6841-5p, hsa-miR-6842-5p, hsa-miR-6847-5p, hsa-miR-6851-5p, hsa-miR-6854-5p, hsa-miR-6855-5p, hsa-miR-6858-5p, hsa-miR-6864-3p, hsa-miR-6865-5p, hsa-miR-6873-5p, hsa-miR-6874-5p, hsa-miR-6879-5p, hsa-miR-6880-5p, hsa-miR-6882-3p, hsa-miR-6883-5p,
hsa-miR-6884-5p, hsa-miR-6885-5p, hsa-miR-6886-3p, hsa-miR-6887-3p, hsa-miR-6887-5p, hsa-miR-6893-3p, hsa-miR-708-5p, hsa-miR-7107-3p, hsa-miR-7109-5p, hsa-miR-7110-5p, hsa-miR-7151-3p, hsa-miR-7157-5p, hsa-miR-7162-3p, hsa-miR-767-3p, hsa-miR-7704, hsa-miR-7843-5p, hsa-miR-7974, hsa-miR-8078, hsa-miR-8485, hsa-miR-873-3p, hsa-miR-892c-5p, hsa-miR-93-5p, hsa-miR-938, hsa-miR-939-5p, hsa-miR-942-5p,
hsa-miR-95-3p, hsa-miR-96-5p, hsa-miR-98-5p
